Organism: Homo sapiens
Source: TransmiR v3, ChIP-seq

Level 1: binding at a predicted promoter (312):
hsa-let-7a-3 hsa-let-7b hsa-let-7c hsa-mir-10392 hsa-mir-10393 hsa-mir-10394 hsa-mir-10395 hsa-mir-10396a hsa-mir-10396b hsa-mir-10397 hsa-mir-10398 hsa-mir-10399 hsa-mir-10400 hsa-mir-10401 hsa-mir-10522 hsa-mir-10523 hsa-mir-10525 hsa-mir-10a hsa-mir-11401 hsa-mir-1179 hsa-mir-1184-1 hsa-mir-1184-2 hsa-mir-1184-3 hsa-mir-1199 hsa-mir-1205
hsa-mir-1206 hsa-mir-1207 hsa-mir-1208 hsa-mir-12114 hsa-mir-12115 hsa-mir-12119 hsa-mir-12122 hsa-mir-12124 hsa-mir-12125 hsa-mir-12127 hsa-mir-12128 hsa-mir-12129 hsa-mir-12130 hsa-mir-12132 hsa-mir-12133 hsa-mir-12135 hsa-mir-12136 hsa-mir-1225 hsa-mir-1234 hsa-mir-124-1 hsa-mir-125b-2 hsa-mir-126 hsa-mir-1260b hsa-mir-1264 hsa-mir-1271
hsa-mir-128-2 hsa-mir-1282 hsa-mir-1285-2 hsa-mir-1286 hsa-mir-129-2 hsa-mir-1298 hsa-mir-1302-10 hsa-mir-1302-2 hsa-mir-1302-3 hsa-mir-1302-9 hsa-mir-137 hsa-mir-139 hsa-mir-144 hsa-mir-1468 hsa-mir-1469 hsa-mir-146b hsa-mir-1470 hsa-mir-149 hsa-mir-1538 hsa-mir-181c hsa-mir-181d hsa-mir-182 hsa-mir-1843 hsa-mir-190a hsa-mir-1911
hsa-mir-1912 hsa-mir-195 hsa-mir-196b hsa-mir-197 hsa-mir-1972-1 hsa-mir-1972-2 hsa-mir-200a hsa-mir-200b hsa-mir-2052 hsa-mir-219a-1 hsa-mir-2682 hsa-mir-296 hsa-mir-298 hsa-mir-3085 hsa-mir-3124 hsa-mir-3143 hsa-mir-3145 hsa-mir-3150b hsa-mir-3166 hsa-mir-3171 hsa-mir-3174 hsa-mir-3178 hsa-mir-3180-1 hsa-mir-3180-2 hsa-mir-3180-3
hsa-mir-3180-4 hsa-mir-3180-5 hsa-mir-3183 hsa-mir-3184 hsa-mir-3188 hsa-mir-3190 hsa-mir-3195 hsa-mir-3197 hsa-mir-3199-1 hsa-mir-3200 hsa-mir-3202-2 hsa-mir-320b-1 hsa-mir-330 hsa-mir-335 hsa-mir-3529 hsa-mir-3648-1 hsa-mir-3648-2 hsa-mir-3649 hsa-mir-3650 hsa-mir-3661 hsa-mir-3663 hsa-mir-3665 hsa-mir-3675 hsa-mir-3678 hsa-mir-3681
hsa-mir-3686 hsa-mir-3714 hsa-mir-378i hsa-mir-3908 hsa-mir-3913-1 hsa-mir-3913-2 hsa-mir-3915 hsa-mir-3919 hsa-mir-3921 hsa-mir-3927 hsa-mir-3928 hsa-mir-3945 hsa-mir-4256 hsa-mir-4276 hsa-mir-4280 hsa-mir-429 hsa-mir-4297 hsa-mir-4304 hsa-mir-4310 hsa-mir-4316 hsa-mir-4322 hsa-mir-4425 hsa-mir-4436b-1 hsa-mir-4437 hsa-mir-4442
hsa-mir-4457 hsa-mir-4464 hsa-mir-4466 hsa-mir-4477a hsa-mir-4477b hsa-mir-448 hsa-mir-4484 hsa-mir-4486 hsa-mir-4487 hsa-mir-4492 hsa-mir-4496 hsa-mir-4497 hsa-mir-4501 hsa-mir-4505 hsa-mir-4507 hsa-mir-4508 hsa-mir-4513 hsa-mir-4514 hsa-mir-451a hsa-mir-4520-2 hsa-mir-4522 hsa-mir-4530 hsa-mir-4531 hsa-mir-4536-1 hsa-mir-4536-2
hsa-mir-4537 hsa-mir-4538 hsa-mir-4539 hsa-mir-4638 hsa-mir-4645 hsa-mir-4659b hsa-mir-4660 hsa-mir-4672 hsa-mir-4674 hsa-mir-4678 hsa-mir-4683 hsa-mir-4708 hsa-mir-4710 hsa-mir-4712 hsa-mir-4716 hsa-mir-4728 hsa-mir-4731 hsa-mir-4732 hsa-mir-4734 hsa-mir-4736 hsa-mir-4737 hsa-mir-4740 hsa-mir-4746 hsa-mir-4752 hsa-mir-4754
hsa-mir-4757 hsa-mir-4760 hsa-mir-4763 hsa-mir-4767 hsa-mir-4772 hsa-mir-4783 hsa-mir-4794 hsa-mir-4796 hsa-mir-4802 hsa-mir-492 hsa-mir-497 hsa-mir-5002 hsa-mir-5004 hsa-mir-504 hsa-mir-5087 hsa-mir-5093 hsa-mir-5186 hsa-mir-5188 hsa-mir-5191 hsa-mir-548ak hsa-mir-548f-1 hsa-mir-548f-2 hsa-mir-548f-3 hsa-mir-548f-5 hsa-mir-548h-2
hsa-mir-548h-3 hsa-mir-548o hsa-mir-548v hsa-mir-548z hsa-mir-551a hsa-mir-5571 hsa-mir-5584 hsa-mir-563 hsa-mir-568 hsa-mir-5680 hsa-mir-5683 hsa-mir-5684 hsa-mir-5692c-2 hsa-mir-5693 hsa-mir-5696 hsa-mir-5703 hsa-mir-5704 hsa-mir-5708 hsa-mir-5787 hsa-mir-592 hsa-mir-604 hsa-mir-606 hsa-mir-6073 hsa-mir-6077 hsa-mir-6083
hsa-mir-6089-1 hsa-mir-6090 hsa-mir-6129 hsa-mir-6131 hsa-mir-615 hsa-mir-639 hsa-mir-651 hsa-mir-6511a-2 hsa-mir-6529 hsa-mir-661 hsa-mir-663a hsa-mir-670 hsa-mir-6716 hsa-mir-6717 hsa-mir-6720 hsa-mir-6721 hsa-mir-6722 hsa-mir-6724-1 hsa-mir-6724-2 hsa-mir-6724-3 hsa-mir-6724-4 hsa-mir-6730 hsa-mir-6737 hsa-mir-6756 hsa-mir-6757
hsa-mir-6763 hsa-mir-6765 hsa-mir-6769b hsa-mir-6770-2 hsa-mir-6773 hsa-mir-6788 hsa-mir-6796 hsa-mir-6829 hsa-mir-6833 hsa-mir-6859-2 hsa-mir-6880 hsa-mir-7-2 hsa-mir-7112 hsa-mir-7156 hsa-mir-718 hsa-mir-764 hsa-mir-7703 hsa-mir-7845 hsa-mir-7846 hsa-mir-7850 hsa-mir-7852 hsa-mir-7973-2 hsa-mir-8063 hsa-mir-8065 hsa-mir-8076
hsa-mir-8078 hsa-mir-9-1 hsa-mir-9-2 hsa-mir-921 hsa-mir-938 hsa-mir-9718 hsa-mir-9851 hsa-mir-9898 hsa-mir-9899 hsa-mir-9903 hsa-mir-9986 hsa-mir-99a

Level 2: binding at a promoter supported by high-throughput data (856):
hsa-mir-6868, hsa-mir-6786, hsa-mir-1227, hsa-mir-1825, hsa-mir-128-1, hsa-mir-4448, hsa-mir-5579, hsa-mir-3619, hsa-mir-3158-1, hsa-mir-769, hsa-mir-550a-1, hsa-mir-1244-1, hsa-mir-4688, hsa-mir-548y, hsa-mir-6832, hsa-mir-30d, hsa-mir-4744, hsa-mir-3130-2, hsa-mir-6770-1, hsa-mir-6895, hsa-mir-16-2, hsa-mir-4439, hsa-mir-4441, hsa-mir-937, hsa-mir-4533,
hsa-mir-188, hsa-mir-558, hsa-mir-6866, hsa-mir-1915, hsa-mir-8066, hsa-mir-6761, hsa-mir-624, hsa-mir-4519, hsa-mir-5009, hsa-mir-4657, hsa-mir-648, hsa-mir-4727, hsa-mir-621, hsa-mir-559, hsa-mir-4323, hsa-mir-339, hsa-mir-6740, hsa-mir-4420, hsa-mir-3688-2, hsa-mir-3137, hsa-mir-1909, hsa-mir-4498, hsa-mir-6728, hsa-mir-6777, hsa-mir-6743,
hsa-mir-6847, hsa-mir-586, hsa-mir-4473, hsa-mir-4292, hsa-mir-548bb, hsa-mir-941-5, hsa-mir-4771-2, hsa-mir-6886, hsa-mir-4664, hsa-mir-450a-1, hsa-mir-6797, hsa-mir-6857, hsa-mir-3939, hsa-mir-1296, hsa-mir-19b-1, hsa-mir-223, hsa-mir-6892, hsa-mir-5094, hsa-let-7d, hsa-mir-548as, hsa-mir-4701, hsa-mir-6798, hsa-mir-3198-1, hsa-mir-4642, hsa-mir-222,
hsa-mir-5572, hsa-mir-3607, hsa-mir-4432, hsa-mir-29b-2, hsa-mir-708, hsa-mir-449a, hsa-mir-578, hsa-mir-6890, hsa-mir-6508, hsa-mir-544b, hsa-mir-4506, hsa-mir-6874, hsa-mir-590, hsa-mir-5194, hsa-mir-5091, hsa-mir-24-1, hsa-mir-6849, hsa-mir-548aq, hsa-mir-4799, hsa-mir-4499, hsa-mir-580, hsa-mir-6782, hsa-mir-8077, hsa-mir-1273d, hsa-mir-4797,
hsa-mir-4745, hsa-mir-3116-1, hsa-mir-6075, hsa-mir-4453, hsa-mir-3157, hsa-mir-4444-1, hsa-mir-6878, hsa-mir-148b, hsa-mir-181a-1, hsa-mir-4700, hsa-mir-3916, hsa-mir-200c, hsa-mir-450b, hsa-mir-623, hsa-mir-634, hsa-mir-15a, hsa-mir-5706, hsa-mir-550a-2, hsa-mir-1302-5, hsa-mir-3164, hsa-mir-588, hsa-mir-4747, hsa-mir-5003, hsa-mir-147b, hsa-mir-1278,
hsa-mir-4721, hsa-mir-3941, hsa-mir-4315-2, hsa-mir-3173, hsa-mir-619, hsa-mir-6820, hsa-mir-92b, hsa-mir-210, hsa-mir-1237, hsa-mir-8055, hsa-mir-95, hsa-mir-566, hsa-mir-4733, hsa-mir-6785, hsa-mir-1908, hsa-mir-4681, hsa-mir-3176, hsa-mir-548d-1, hsa-mir-7-1, hsa-mir-1266, hsa-mir-6873, hsa-mir-554, hsa-mir-933, hsa-mir-6864, hsa-mir-4658,
hsa-mir-3135a, hsa-mir-3677, hsa-mir-548k, hsa-mir-3940, hsa-mir-6772, hsa-mir-8058, hsa-mir-4515, hsa-mir-4765, hsa-mir-4295, hsa-mir-3198-2, hsa-mir-628, hsa-mir-1539, hsa-mir-1243, hsa-mir-3151, hsa-mir-3615, hsa-mir-762, hsa-mir-3134, hsa-mir-3121, hsa-mir-4534, hsa-mir-616, hsa-mir-301a, hsa-mir-6500, hsa-mir-4648, hsa-mir-1303, hsa-mir-562,
hsa-mir-4784, hsa-mir-186, hsa-mir-5582, hsa-mir-4440, hsa-mir-30e, hsa-mir-6803, hsa-mir-3182, hsa-mir-609, hsa-mir-5587, hsa-mir-627, hsa-mir-4485, hsa-mir-6736, hsa-mir-4470, hsa-mir-3680-2, hsa-mir-5585, hsa-mir-6515, hsa-mir-198, hsa-mir-4751, hsa-mir-301b, hsa-mir-6764, hsa-mir-2278, hsa-mir-7160, hsa-mir-618, hsa-mir-378d-2, hsa-mir-6823,
hsa-mir-3936, hsa-mir-3944, hsa-mir-1200, hsa-mir-626, hsa-mir-26b, hsa-mir-4680, hsa-mir-1276, hsa-mir-4720, hsa-mir-503, hsa-mir-3609, hsa-mir-152, hsa-mir-101-2, hsa-mir-4742, hsa-mir-6799, hsa-mir-6752, hsa-mir-4424, hsa-mir-3912, hsa-mir-320e, hsa-mir-6855, hsa-mir-644a, hsa-mir-7113, hsa-mir-6727, hsa-mir-3942, hsa-mir-3126, hsa-mir-6776,
hsa-mir-4707, hsa-mir-7851, hsa-mir-3610, hsa-mir-378a, hsa-mir-30c-1, hsa-mir-601, hsa-mir-6746, hsa-mir-3616, hsa-mir-20a, hsa-mir-4690, hsa-mir-6845, hsa-mir-6826, hsa-mir-5001, hsa-mir-4706, hsa-mir-887, hsa-mir-564, hsa-mir-7848, hsa-mir-1203, hsa-mir-3150a, hsa-mir-4735, hsa-mir-676, hsa-mir-6506, hsa-mir-5000, hsa-mir-6801, hsa-mir-4755,
hsa-mir-4258, hsa-mir-567, hsa-mir-1180, hsa-mir-1281, hsa-mir-499a, hsa-mir-3655, hsa-mir-6806, hsa-mir-6879, hsa-mir-5193, hsa-mir-4639, hsa-mir-4651, hsa-mir-6734, hsa-mir-614, hsa-mir-571, hsa-mir-7855, hsa-mir-548b, hsa-mir-5581, hsa-mir-3177, hsa-mir-3161, hsa-mir-4540, hsa-mir-449b, hsa-mir-5006, hsa-mir-6504, hsa-mir-4729, hsa-mir-6784,
hsa-mir-555, hsa-mir-6731, hsa-mir-130a, hsa-mir-581, hsa-mir-6729, hsa-mir-4451, hsa-mir-6830, hsa-mir-29c, hsa-mir-941-2, hsa-mir-4458, hsa-mir-576, hsa-mir-4446, hsa-mir-4518, hsa-mir-3684, hsa-mir-6884, hsa-mir-2116, hsa-mir-491, hsa-mir-191, hsa-mir-449c, hsa-mir-486-1, hsa-mir-6844, hsa-mir-6512, hsa-mir-625, hsa-mir-130b, hsa-mir-3194,
hsa-mir-4427, hsa-mir-32, hsa-mir-589, hsa-mir-6747, hsa-mir-7108, hsa-mir-548p, hsa-mir-4526, hsa-mir-424, hsa-mir-6723, hsa-mir-1268b, hsa-mir-4798, hsa-mir-6791, hsa-mir-4722, hsa-mir-5697, hsa-mir-548am, hsa-mir-532, hsa-mir-6852, hsa-mir-600, hsa-mir-4685, hsa-mir-6511b-1, hsa-mir-6780b, hsa-mir-27a, hsa-mir-3136, hsa-mir-1236, hsa-mir-1273h,
hsa-mir-1302-4, hsa-mir-2861, hsa-mir-196a-2, hsa-mir-4461, hsa-mir-3199-2, hsa-mir-3620, hsa-mir-1183, hsa-mir-4479, hsa-mir-6851, hsa-mir-6758, hsa-mir-873, hsa-mir-103a-1, hsa-mir-193b, hsa-mir-556, hsa-mir-5089, hsa-mir-941-3, hsa-mir-6766, hsa-let-7a-1, hsa-mir-7110, hsa-mir-942, hsa-mir-6817, hsa-mir-4285, hsa-mir-4715, hsa-mir-1290, hsa-mir-4644,
hsa-mir-582, hsa-mir-7704, hsa-mir-1254-1, hsa-mir-4750, hsa-mir-7157, hsa-mir-6889, hsa-mir-579, hsa-mir-8075, hsa-mir-3140, hsa-mir-6854, hsa-mir-5096, hsa-mir-146a, hsa-mir-151a, hsa-mir-3125, hsa-mir-548ag-2, hsa-mir-6834, hsa-mir-3163, hsa-mir-6505, hsa-mir-193a, hsa-mir-1307, hsa-mir-7107, hsa-mir-4676, hsa-mir-4738, hsa-mir-6770-3, hsa-mir-640,
hsa-mir-101-1, hsa-mir-4467, hsa-mir-4459, hsa-let-7i, hsa-mir-4748, hsa-mir-181b-1, hsa-mir-5047, hsa-mir-8072, hsa-mir-6502, hsa-mir-3973, hsa-mir-3162, hsa-mir-7844, hsa-mir-4659a, hsa-mir-659, hsa-mir-761, hsa-mir-7106, hsa-mir-1293, hsa-mir-4779, hsa-mir-3652, hsa-mir-5687, hsa-mir-641, hsa-mir-5190, hsa-mir-4449, hsa-mir-6793, hsa-mir-4317,
hsa-mir-3605, hsa-mir-577, hsa-mir-4753, hsa-mir-8086, hsa-mir-4428, hsa-mir-4668, hsa-mir-22, hsa-mir-4641, hsa-mir-4637, hsa-mir-6882, hsa-mir-345, hsa-mir-3179-4, hsa-mir-6850, hsa-mir-6816, hsa-mir-3671, hsa-mir-3680-1, hsa-mir-1287, hsa-mir-6812, hsa-mir-6813, hsa-mir-548ar, hsa-mir-500a, hsa-mir-3132, hsa-mir-30b, hsa-mir-103a-2, hsa-mir-23b,
hsa-mir-93, hsa-mir-620, hsa-mir-4795, hsa-mir-6771, hsa-mir-6781, hsa-mir-6862-1, hsa-mir-6865, hsa-mir-4474, hsa-mir-1256, hsa-mir-1252, hsa-mir-5010, hsa-mir-7152, hsa-mir-1305, hsa-mir-340, hsa-mir-4786, hsa-mir-6753, hsa-mir-6819, hsa-mir-185, hsa-mir-629, hsa-mir-148a, hsa-mir-1322, hsa-mir-3690-1, hsa-mir-6124, hsa-mir-760, hsa-mir-553,
hsa-mir-3192, hsa-mir-18a, hsa-mir-4677, hsa-mir-6719, hsa-mir-1231, hsa-mir-5586, hsa-mir-1253, hsa-mir-3975, hsa-mir-4511, hsa-mir-7854, hsa-mir-638, hsa-mir-6836, hsa-mir-4517, hsa-mir-569, hsa-mir-6513, hsa-mir-876, hsa-mir-1255b-2, hsa-mir-30c-2, hsa-mir-320b-2, hsa-mir-455, hsa-let-7f-1, hsa-mir-637, hsa-mir-548j, hsa-mir-6778, hsa-mir-6775,
hsa-mir-548at, hsa-mir-593, hsa-mir-4435-2, hsa-mir-4512, hsa-mir-4504, hsa-mir-26a-2, hsa-mir-6822, hsa-mir-5092, hsa-mir-4647, hsa-mir-4723, hsa-mir-941-4, hsa-mir-548u, hsa-mir-6875, hsa-mir-939, hsa-mir-3667, hsa-mir-106b, hsa-mir-3146, hsa-mir-4695, hsa-mir-6511b-2, hsa-mir-6846, hsa-mir-378g, hsa-mir-8057, hsa-mir-4315-1, hsa-mir-4635, hsa-mir-6745,
hsa-mir-25, hsa-mir-664a, hsa-mir-4777, hsa-mir-1914, hsa-mir-19a, hsa-mir-8064, hsa-mir-877, hsa-mir-6800, hsa-mir-744, hsa-mir-630, hsa-mir-1302-11, hsa-mir-6790, hsa-mir-7114, hsa-mir-3666, hsa-mir-6079, hsa-mir-943, hsa-mir-1289-1, hsa-mir-4632, hsa-mir-1233-2, hsa-mir-6862-2, hsa-mir-1226, hsa-mir-4726, hsa-mir-6838, hsa-mir-6891, hsa-mir-3926-1,
hsa-mir-3120, hsa-mir-597, hsa-mir-6762, hsa-mir-4482, hsa-mir-636, hsa-mir-1301, hsa-mir-3175, hsa-mir-874, hsa-mir-6821, hsa-mir-2467, hsa-mir-4329, hsa-mir-4296, hsa-mir-6789, hsa-mir-4667, hsa-mir-6894, hsa-mir-4774, hsa-mir-6807, hsa-mir-4422, hsa-mir-671, hsa-mir-4476, hsa-mir-24-2, hsa-mir-3144, hsa-mir-3662, hsa-mir-6861, hsa-mir-548l,
hsa-mir-6165, hsa-mir-3656, hsa-mir-6893, hsa-mir-7856, hsa-mir-647, hsa-mir-3611, hsa-mir-4274, hsa-mir-107, hsa-mir-4669, hsa-mir-4749, hsa-mir-1288, hsa-mir-425, hsa-mir-6835, hsa-mir-33a, hsa-mir-7705, hsa-mir-3960, hsa-mir-6749, hsa-mir-8073, hsa-mir-4803, hsa-mir-1910, hsa-mir-505, hsa-mir-1229, hsa-mir-4691, hsa-mir-5196, hsa-mir-155,
hsa-mir-4434, hsa-mir-196a-1, hsa-mir-4438, hsa-mir-4673, hsa-mir-4257, hsa-mir-3978, hsa-mir-1248, hsa-mir-3153, hsa-mir-3115, hsa-mir-4725, hsa-mir-3181, hsa-mir-3122, hsa-mir-765, hsa-mir-6741, hsa-mir-1258, hsa-mir-3692, hsa-mir-6881, hsa-mir-3128, hsa-mir-4762, hsa-mir-5090, hsa-mir-4655, hsa-mir-4671, hsa-mir-1537, hsa-mir-3155a, hsa-mir-3658,
hsa-mir-3618, hsa-mir-3614, hsa-mir-6885, hsa-mir-365a, hsa-mir-548an, hsa-mir-218-1, hsa-mir-611, hsa-mir-6888, hsa-mir-6860, hsa-mir-6827, hsa-mir-1284, hsa-mir-6125, hsa-mir-4781, hsa-mir-598, hsa-mir-16-1, hsa-mir-484, hsa-mir-6783, hsa-mir-664b, hsa-mir-941-1, hsa-mir-1277, hsa-mir-4306, hsa-mir-2355, hsa-mir-4653, hsa-mir-6759, hsa-mir-3679,
hsa-mir-548a-3, hsa-mir-4775, hsa-mir-4709, hsa-mir-4452, hsa-mir-542, hsa-mir-181b-2, hsa-mir-4489, hsa-mir-6739, hsa-mir-4713, hsa-mir-583, hsa-mir-3064, hsa-mir-135a-2, hsa-mir-548n, hsa-mir-6501, hsa-mir-7-3, hsa-mir-6870, hsa-mir-1292, hsa-mir-6858, hsa-mir-574, hsa-mir-6751, hsa-mir-548aa-2, hsa-mir-922, hsa-mir-142, hsa-mir-33b, hsa-mir-1255a,
hsa-mir-652, hsa-mir-3142, hsa-mir-6081, hsa-mir-3651, hsa-mir-4761, hsa-mir-6742, hsa-mir-7974, hsa-mir-5695, hsa-mir-6837, hsa-mir-6132, hsa-mir-1273c, hsa-mir-92a-1, hsa-mir-6824, hsa-mir-1182, hsa-mir-6871, hsa-mir-3170, hsa-mir-5192, hsa-let-7f-2, hsa-mir-591, hsa-mir-6516, hsa-mir-4503, hsa-mir-10b, hsa-mir-6511a-1, hsa-mir-548ac, hsa-mir-2277,
hsa-mir-29a, hsa-mir-6748, hsa-mir-4804, hsa-mir-5699, hsa-mir-6876, hsa-mir-632, hsa-mir-4480, hsa-mir-1178, hsa-mir-4666a, hsa-mir-1304, hsa-mir-17, hsa-mir-23a, hsa-mir-766, hsa-mir-6767, hsa-mir-1285-1, hsa-mir-2909, hsa-mir-6084, hsa-mir-3139, hsa-mir-98, hsa-mir-342, hsa-mir-6133, hsa-mir-1251, hsa-mir-6804, hsa-mir-646, hsa-mir-7109,
hsa-mir-326, hsa-mir-324, hsa-mir-5088, hsa-mir-6825, hsa-mir-658, hsa-mir-454, hsa-mir-3653, hsa-mir-21, hsa-mir-378e, hsa-mir-6808, hsa-mir-4785, hsa-mir-4500, hsa-mir-6726, hsa-mir-6768, hsa-mir-6831, hsa-mir-450a-2, hsa-mir-4435-1, hsa-mir-4730, hsa-mir-6514, hsa-mir-613, hsa-mir-4263, hsa-mir-550a-3, hsa-mir-6733, hsa-mir-7111, hsa-mir-548s,
hsa-mir-3657, hsa-mir-940, hsa-mir-548e, hsa-mir-5682, hsa-mir-7847, hsa-mir-6780a, hsa-mir-635, hsa-mir-6843, hsa-mir-1181, hsa-mir-7150, hsa-mir-4687, hsa-mir-28, hsa-mir-3193, hsa-mir-6859-3, hsa-mir-6070, hsa-mir-660, hsa-mir-6779, hsa-mir-5688, hsa-mir-4646, hsa-mir-6735, hsa-mir-6769a, hsa-mir-8085, hsa-mir-140, hsa-mir-6856, hsa-mir-7976,
hsa-mir-607, hsa-mir-4999, hsa-mir-4800, hsa-mir-3202-1, hsa-mir-5690, hsa-mir-4469, hsa-mir-141, hsa-mir-2276, hsa-mir-30a, hsa-mir-548aw, hsa-mir-5588, hsa-mir-548o-2, hsa-mir-548au, hsa-mir-548c, hsa-mir-551b, hsa-mir-7706, hsa-mir-3654, hsa-mir-1238, hsa-mir-15b, hsa-mir-3909, hsa-mir-4633, hsa-mir-4741, hsa-mir-3179-1, hsa-mir-6750, hsa-mir-423,
hsa-mir-1913, hsa-mir-605, hsa-mir-4326, hsa-mir-4523, hsa-mir-1270, hsa-mir-6841, hsa-mir-4654, hsa-mir-7161, hsa-mir-6774, hsa-mir-1343, hsa-mir-365b, hsa-mir-575, hsa-mir-4665, hsa-mir-1233-1, hsa-mir-6810, hsa-mir-3138, hsa-mir-6853, hsa-mir-4259, hsa-mir-548t, hsa-mir-1204, hsa-mir-3613, hsa-mir-6877, hsa-mir-3189, hsa-mir-6859-1, hsa-mir-1291,
hsa-mir-3160-1, hsa-mir-1306, hsa-mir-4281, hsa-mir-6839, hsa-mir-502, hsa-mir-4724, hsa-mir-500b, hsa-mir-4714, hsa-mir-643, hsa-mir-3127, hsa-mir-3691, hsa-mir-4308, hsa-mir-27b, hsa-mir-31, hsa-mir-3133, hsa-mir-3917, hsa-mir-4421, hsa-mir-181a-2, hsa-mir-3922, hsa-mir-6754, hsa-mir-4782, hsa-mir-612, hsa-mir-6840, hsa-mir-6738, hsa-mir-1294,
hsa-mir-6755, hsa-mir-150, hsa-mir-362, hsa-mir-617, hsa-mir-221, hsa-mir-4663, hsa-mir-6848, hsa-mir-561, hsa-mir-6802, hsa-mir-6842, hsa-mir-6818, hsa-let-7g, hsa-mir-6787, hsa-mir-4698, hsa-mir-3943, hsa-mir-320a, hsa-mir-501, hsa-mir-29b-1, hsa-mir-2110, hsa-mir-6883, hsa-mir-6805, hsa-mir-8082, hsa-mir-4793, hsa-mir-6509, hsa-mir-1976,
hsa-mir-3165, hsa-mir-6869, hsa-mir-548al, hsa-mir-4766, hsa-mir-378j, hsa-mir-6732

Transcription factor: KMT2A (lysine methyltransferase 2A)
